Congenital Heart Defects
Homo sapiens, Enrichr library GeDiPNet 2023

Set type: genes associated with a disease
Resource: http://gedipnet.bicnirrh.res.in/

Genes (105):
- ABCB1 (ATP binding cassette subfamily B member 1)
- ABCC8 (ATP binding cassette subfamily C member 8)
- ABL1 (ABL proto-oncogene 1, non-receptor tyrosine kinase)
- AFF4 (ALF transcription elongation factor 4)
- AHR (aryl hydrocarbon receptor)
- ALG9 (ALG9 alpha-1,2-mannosyltransferase)
- ARID1A (AT-rich interaction domain 1A)
- BRD4 (bromodomain containing 4)
- CAV3 (caveolin 3)
- CBFB (core-binding factor subunit beta)
- CERS1 (ceramide synthase 1)
- CHRM3 (cholinergic receptor muscarinic 3)
- CIT (citron rho-interacting serine/threonine kinase)
- COG7 (component of oligomeric golgi complex 7)
- COL3A1 (collagen type III alpha 1 chain)
- CPLANE1 (ciliogenesis and planar polarity effector complex subunit 1)
- DCHS1 (dachsous cadherin-related 1)
- EBP (EBP cholestenol delta-isomerase)
- ECE1 (endothelin converting enzyme 1)
- EDN1 (endothelin 1)
- EDNRA (endothelin receptor type A)
- EIF2AK3 (eukaryotic translation initiation factor 2 alpha kinase 3)
- EYA1 (EYA transcriptional coactivator and phosphatase 1)
- FAM149B1 (family with sequence similarity 149 member B1)
- FANCA (FA complementation group A)
- FANCC (FA complementation group C)
- FANCD2 (FA complementation group D2)
- FANCE (FA complementation group E)
- FAT4 (FAT atypical cadherin 4)
- FGFR2 (fibroblast growth factor receptor 2)
- FOLR1 (folate receptor alpha)
- FRAS1 (Fraser extracellular matrix complex subunit 1)
- GATA3 (GATA binding protein 3)
- GATA5 (GATA binding protein 5)
- GCK (glucokinase)
- GDF1 (growth differentiation factor 1)
- GLI3 (GLI family zinc finger 3)
- GNA11 (G protein subunit alpha 11)
- GNAQ (G protein subunit alpha q)
- GP1BB (glycoprotein Ib platelet subunit beta)
- HAND2 (heart and neural crest derivatives expressed 2)
- HIF1A (hypoxia inducible factor 1 subunit alpha)
- HOXA1 (homeobox A1)
- HOXA3 (homeobox A3)
- HYMAI (hydatidiform mole associated and imprinted)
- INS (insulin)
- IRX5 (iroquois homeobox 5)
- JAG1 (jagged canonical Notch ligand 1)
- KCNJ11 (potassium inwardly rectifying channel subfamily J member 11)
- KIAA0753 (KIAA0753)
- KIF7 (kinesin family member 7)
- KLF4 (KLF transcription factor 4)
- LMBR1 (limb development membrane protein 1)
- LRP1B (LDL receptor related protein 1B)
- MAML3 (mastermind like transcriptional coactivator 3)
- MED12 (mediator complex subunit 12)
- MEIS2 (Meis homeobox 2)
- MID1 (midline 1)
- MTHFR (methylenetetrahydrofolate reductase)
- MYH6 (myosin heavy chain 6)
- NIPBL (NIPBL cohesin loading factor)
- NPPB (natriuretic peptide B)
- NR2F2 (nuclear receptor subfamily 2 group F member 2)
- OFD1 (OFD1 centriole and centriolar satellite protein)
- PDE6D (phosphodiesterase 6D)
- PDX1 (pancreatic and duodenal homeobox 1)
- PEX2 (peroxisomal biogenesis factor 2)
- PEX5 (peroxisomal biogenesis factor 5)
- PIGV (phosphatidylinositol glycan anchor biosynthesis class V)
- PITX2 (paired like homeodomain 2)
- PLAGL1 (PLAG1 like zinc finger 1)
- POGZ (pogo transposable element derived with ZNF domain)
- POU5F1 (POU class 5 homeobox 1)
- RAD51C (RAD51 paralog C)
- RAI1 (retinoic acid induced 1)
- RCAN1 (regulator of calcineurin 1)
- RECQL4 (RecQ like helicase 4)
- SAA1 (serum amyloid A1)
- SETBP1 (SET binding protein 1)
- SLC25A24 (solute carrier family 25 member 24)
- SLC29A3 (solute carrier family 29 member 3)
- SLC7A7 (solute carrier family 7 member 7)
- SMARCA4 (SWI/SNF related BAF chromatin remodeling complex subunit ATPase 4)
- SMARCB1 (SWI/SNF related BAF chromatin remodeling complex subunit B1)
- SOX9 (SRY-box transcription factor 9)
- STAG2 (STAG2 cohesin complex component)
- STAT3 (signal transducer and activator of transcription 3)
- STRA6 (signaling receptor and transporter of retinol STRA6)
- STX18-AS1 (STX18 antisense RNA 1 (head to head))
- TAB2 (TGF-beta activated kinase 1 (MAP3K7) binding protein 2)
- TBX1 (T-box transcription factor 1)
- TCOF1 (treacle ribosome biogenesis factor 1)
- TCTN3 (tectonic family member 3)
- TGFB2 (transforming growth factor beta 2)
- THAS (thoracoabdominal syndrome)
- TMEM216 (transmembrane protein 216)
- TMEM94 (transmembrane protein 94)
- TRAF7 (TNF receptor associated factor 7)
- TRRAP (transformation/transcription domain associated protein)
- TWIST1 (twist family bHLH transcription factor 1)
- UFD1 (ubiquitin recognition factor in ER associated degradation 1)
- VEGFA (vascular endothelial growth factor A)
- ZEB2 (zinc finger E-box binding homeobox 2)
- ZFP57 (ZFP57 zinc finger protein)
- ZIC3 (Zic family zinc finger 3)
